Organism: Homo sapiens
Source: ChEA3 tissue library, retina
Content: genes co-expressed with the factor in samples of this tissue

Co-expressed genes (300):
LOC102724560, ZNF600, SBNO2, ARHGAP8, RHOF, SPINT2, KCTD14, A4GALT, GPX4, DIAPH2, CDC42BPG, GRB7, TMC6, PRICKLE3, RIPK4, ADM2, ARMC7, METTL27, RPS6KA1, NUAK2, SPATC1, MST1R, PROSER2, MAST3, STK40,
SLC16A5, DMKN, ENTPD2, RELB, MOB3A, ARHGEF34P, CPNE8, RASSF3, LITAF, FECH, HM13, C3, PCBD1, TTC7A, PARP12, SLC5A3, DNM2, HUWE1, SLC12A7, ATXN1L, ARHGEF5, PIP4K2C, JAK1, ADGRG6, SPMAP2,
KIAA0930, SLC50A1, ICAM1, TNIP1, ZNF587P1, CH507-9B2.1, MBP, BAIAP2L1, PRKD2, GALNS, PLEK2, ARHGEF35, ZNF217, CYBA, CLIP2, RP11-383F6.1, PDZK1IP1, EGFR, MYO1D, MVD, EIF3C, AC255361.1, SNX8, OSBP, TGFA,
TNFRSF10A, TXLNA, SEC16A, SACK1H, VAT1, PRKAG2, RAB3D, TFE3, RNF114, WWC1, HAVCR1, BOLL, ZFP64, SLC48A1, ITGB3, KLRC2, CH507-9B2.5, WASF2, SMOX, IER3, ZNF860, IRAK2, HECTD3, CLDN1, ADIPOR2,
TOP1MT, APEH, SMAD3, HOXD10, TIMD4, SLC7A5, STK4, TCIRG1, RPS23P6, HELZ2, LBX2, HMGB2P1, ITCH, CMIP, SLC7A1, WASHC5, PNPLA6, SLCO4A1, VPS26C, ST6GALNAC4, IL17C, H2AB3, HNF1B, PIP5KL1, ZNF317,
SLC39A14, WNT4, RBM38, RHBDF2, AHCY, MRPL42P6, PDGFB, STXBP2, ARFGEF2, MCOLN1, RBM22P3, DUXAP8, P2RY2, NPC1, CXCL1, PAX2, PAX8, CD40, TINAG, FRMD8, TM9SF4, SHH, CCL20, ZNF468, NFU1P2,
CDK16, RP11-182I10.1, CTSA, RP11-429A20.2, HOXD11, KIRREL1, FERMT1, UBR4, CTNS, SMCR8, NATD1, HYOU1, RP11-686G8.1, TNF, B4GALNT3, GNL3L, MOB3C, HMSD, SHMT1, RP11-467P22.5, EPOR, BCORL1, FDX1P1, TNFSF18, AIMP1P2,
SND1, RP6-191P20.3, TRIP10, TGIF2-RAB5IF, NLRP3P1, SNX9, MTMR8, NEURL3, SKIC2, TYK2, AADACL2, RPN1, HORMAD1, SLC8B1, NAGA, ICOSLG, MTMR12, AKR1B1, SLC9A1, SUPT6H, NCOA3, EIF3FP1, RP11-391L3.5, AC013444.1, AARS1,
SERBP1P4, ISYNA1, PRR5-ARHGAP8, OR2A7, WNT7B, RPS3P1, PADI2, KLRC3, RP13-492C18.2, SACK1G, C1QL4, AC013410.1, RBPMSLP, DUXAP9, COXFA4L3, ANO9, PSD4, OPLAH, LAMA5, SDC4, CDCP1, TMEM52, SPR, RARRES2P6, RP11-758B24.1,
HSD17B10, KIAA1671, TINAGL1, SLC41A2, DIAPH1, RHOD, LSR, ZC3H12A, LDLRAP1, CBS, IL18R1, TNFAIP2, RP5-1049G16.4, CCT4P2, DRC10, AL356585.1, AL356585.2, SLC4A11, XBP1, BNIP3P39, KLRC4, RP11-384L8.2, AC013467.1, CDC42P1, YES1P1,
SYNGR2, NFKB2, DERL1, MTND1P32, AC007919.19, RAPGEF3, ARHGEF16, IL6, NBEAP3, ZC3H7B, RP11-303G3.6, PLAU, SYMPK, GAPDHP49, LRRN4, GSS, RP11-556O9.3, HNF4G, EREG, OTUB2, ZNF296, SDHB, RP1-21O18.3, OSBPL10, YBX1P8,
AREG, VAMP3, PRSS22, SLC3A2, AL589743.1, HMGCL, RP11-365D23.4, AP000304.12, RP11-231N9.1, B3GNT2, DCDC2, HLA-A, TEX13B, OSMR, RAB29, HOXD9, SACK1B, STAU1, NFE2L1, CDH16, RER1, SPDYE17, ZDHHC3, COX6CP1, RP11-164H5.1

Transcription factor: NFATC1 (nuclear factor of activated T cells 1)
